# (+)-Blebbistatin

Organism: Homo sapiens
Source: Probes & Drugs

Targets (9):
- MEN1 (menin 1): biochemical pActivity 4.4
- CYP2C19 (cytochrome P450 family 2 subfamily C member 19): biochemical pActivity 5.1
- MAPT (microtubule associated protein tau): biochemical pActivity 4.7
- CYP2C9 (cytochrome P450 family 2 subfamily C member 9): biochemical pActivity 4.9
- KMT2A (lysine methyltransferase 2A): biochemical pActivity 4.4
- CYP3A4 (cytochrome P450 family 3 subfamily A member 4): biochemical pActivity 4.9
- CYP2D6 (cytochrome P450 family 2 subfamily D member 6 (gene/pseudogene)): biochemical pActivity 4.4
- RORC (RAR related orphan receptor C): biochemical pActivity 4.45
- CYP1A2 (cytochrome P450 family 1 subfamily A member 2): biochemical pActivity 5.4
